microRNA set: floppase activity (GO:0140328)
Species: Homo sapiens
Database: miEAA, GO Annotations indirect mature

microRNAs (32):
- hsa-miR-508-5p
- hsa-miR-106b-5p
- hsa-miR-26a-5p
- hsa-miR-26b-5p
- hsa-miR-128-3p
- hsa-miR-519d-3p
- hsa-miR-33b-3p
- hsa-miR-223-3p
- hsa-miR-451a
- hsa-miR-20a-5p
- hsa-miR-613
- hsa-miR-34b-3p
- hsa-miR-129-5p
- hsa-miR-19a-3p
- hsa-miR-27b-3p
- hsa-miR-335-5p
- hsa-miR-9-3p
- hsa-miR-186-5p
- hsa-miR-33a-3p
- hsa-miR-27a-3p
- hsa-miR-148a-5p
- hsa-miR-1-3p
- hsa-miR-873-5p
- hsa-miR-302a-3p
- hsa-miR-17-5p
- hsa-miR-491-3p
- hsa-miR-93-5p
- hsa-miR-21-5p
- hsa-miR-33b-5p
- hsa-miR-495-3p
- hsa-miR-33a-5p
- hsa-miR-20b-5p
